Transcription factor: HDAC3 (histone deacetylase 3)
Species: Homo sapiens
Database: TransmiR v3, literature

Repressed microRNAs (9):
- hsa-mir-101: Namalwa, ChIP; PMID 34658308
- hsa-mir-181a-1: PMID 26580398
- hsa-mir-195: PMID 27179445
- hsa-mir-19a: HEK-293T, ChIP; PMID 33634377
- hsa-mir-19b-1: umbilical vein endothelial cells, ChIP; PMID 33756273
- hsa-mir-296: SW480;HCT-116, ChIP; PMID 33203425
- hsa-mir-30d: PMID 26432290
- hsa-mir-31: MCF-7, ChIP; PMID 29963106, 25644061
- hsa-mir-96: PMID 25742700
